# dengue hemorrhagic fever

Organism: Caenorhabditis elegans
Source: Alliance of Genome Resources disease annotations
Evidence codes: IEA electronic annotation

A dengue disease that occurs when a person experiences a second infection with a heterologous Dengue virus (Orthoflavivirus denguei) serotype, which is transmitted by Aedes mosquito bite. The infection has symptom hemorrhagic lesions of the skin, has symptom thrombocytopenia, has symptom reduction in the fluid part of the blood, and has symptom high fever. Four distinct Dengue virus serotypes have been identified.

Associated genes (3):
- mod-5 (Transporter): implicated via orthology, IEA based on SLC6A4 (Hsa)
- haf-8 (HAlF transporter (PGP related)): implicated via orthology, IEA based on TAP2 (Hsa)
- haf-7 (HAlF transporter (PGP related)): implicated via orthology, IEA based on TAP2 (Hsa)

Identifier: DOID:12206
Synonyms: dengue haemorrhagic fever; DHF; hemorrhagic dengue; Philippine Hemorrhagic Fever; severe dengue; Singapore hemorrhagic fever
Parent terms: is a dengue disease
